angioblast cell migration involved in selective angioblast sprouting
Danio rerio, Gene Ontology annotations

The directional migration of angioblast cells as part of selective angioblast sprouting, which results in angioblast segregation into arterial and venous populations.

Identifier: GO:0035475
Parent terms: is a angioblast cell migration; part of selective angioblast sprouting
Aspect: biological process
Evidence codes: IMP mutant phenotype

Genes annotated directly (2):
- efnb2a (ephrin B2a): acts upstream of or within, IMP PMID:19815777
- ephb4a (eph receptor B4a): acts upstream of or within, IMP PMID:19815777
